Organism: Homo sapiens
Source: CellMarker 2.0
Tissue: Fetal liver
Condition: normal

Marker genes (4):
- FLT1 (fms related receptor tyrosine kinase 1): experiment (PMID 16026547)
- KDR (kinase insert domain receptor): reported as FLK1; experiment (PMID 16026547)
- PROM1 (prominin 1): reported as CD133; experiment (PMID 16026547)
- TEK (TEK receptor tyrosine kinase): reported as TIE-2; experiment (PMID 16026547)

Cell type: Endothelial precursor cell, Fetal liver
Cell Ontology: CL:0002546
Papers: Characterization of cells in the developing human liver. Differentiation; research in biological diversity 2005 (PMID 16026547)
